HeadandNeck_Jarvinen06_502genes
Homo sapiens, GeneSigDB

Supplementary Table 4. Statistically identified genes  whose expression was decreased due to copy number losses in the cell lines.  * For genes without LocusLink ID  Agilent's Probe Name is provided

Tissue: Head and Neck Cancer
Study organism: Human
Platform: Agilent_Human1A
Source paper: PMID 16715129, SuppTable41

Genes (466):
POLR3F ERI2 RIPPLY3 SFSWAP ATP6V1F VGLL4 OR51E2 WARS1 ABHD14B NAV2 PSMD12 ATP5F1C BTBD10 STOML2 PSIP1 TSPAN31 SUPT20H OSTF1 HCCS MNX1 MRPL13 GDI2 F13B TRIB3 NT5DC2
AURKAIP1 CMYA5 RCAN1 POLB FSTL1 TRIP13 SNAPC3 AIRIM NUP210 LDAF1 APEX1 PPWD1 DCK LRRCC1 TXLNGY SSRP1 BEGAIN NEMP1 ADAMTS15 ROCK1 NKAPD1 TRIM33 M6PR MDH2 ADSL
LINGO1 AQP6 KLHL25 MTMR9 KAT6A PHIP CCNT1 BRCA2 RPUSD4 COMMD10 OS9 CDC25B AIG1 NLN ZFYVE21 GSTA4 CTSC ATN1 AGFG1 DSTN ARF4 GORASP1 IFRD2 CEP170B SORL1
LMO3 SLC12A7 NSMAF NEK4 MRPS31 GATB GMPPB ZNF777 TMEM106C SRSF2 KDR UBE4A PCNA CASD1 LMBR1L FOXJ2 GNL2 PIH1D2 LCMT1 RAB11FIP1 REV3L CELSR1 NDUFB6 ZFAND6 USP45
RAB23 RRBP1 BIK IFRD1 PUS1 DRC2 USP4 USP46 CKB CASP4 UPK2 HHIP TMEM25 NR3C1 SORBS2 HINT2 PHTF1 IDI1 TIMM10B FBN1 CALML5 TXNL4A ACSS1 MRPL48 HTN1
CARD18 RPGR NOL6 LRP1B HOMER1 RMND1 JAG2 CFHR3 SENP1 MCM3 ISG20 AP4B1 ASF1A GLUD1 ADAM32 FOLR3 MBD6 SLC4A2 JAKMIP1 CBR1 CEP15 RAB18 RAB5A SVIL FNDC3B
DDX46 CST3 NDUFS4 CEP57 NACA WNT10B BIRC2 CLEC3B SLC25A38 YBX3 DAG1 MTO1 TOPORS IL11RA PREP CCL26 TCAF1 SGCE TLR9 PTPRA MRPS27 ZNF140 DSCAML1 PLGRKT DYNC2H1
FXYD6 PCDHB15 STT3A SMAD5 CLNS1A EMC3 PHLPP1 CHMP5 FAM110A PAXIP1 DDIT3 ORMDL2 EIF5 NDUFA5 GRSF1 LRTOMT ARHGEF39 DYNLT3 MRPS6 DDX3Y N4BP2L2 UBE3C RBM6 OSGEP FNTA
HYAL2 PHYH INTS4 ANKRD49 PPP1R13B VBP1 ZNF302 OSBP STYK1 DERA ADAM9 RHOC LRRC61 WDR41 CCL19 MUCL1 USP19 FBXO9 STK35 NUP58 ABHD5 TRIO CYB5A RAN ITGA2
ADAM10 SNX5 PICALM OVOL2 MTMR2 BMP2 TGFBR1 APIP COPS7A POU6F1 CSNK2A1 ITIH2 IQSEC1 ACSL1 ALG5 CFAP68 FAM120A ALG8 LACRT SEC23B CCNC QARS C1RL HIGD1A ACAT1
EZH2 MARCKS ZMYM2 PRTFDC1 CLASP2 MBNL2 BCAS2 SLC12A2 MTA1 XPNPEP1 SLC52A3 SRPRA UBP1 ACRV1 FECH FSD1L PRNP CENPQ FOXO1 HSPA14 CRHBP GOLGA4 CLGN HMMR PRCP
LRP1 UNC5C BLOC1S1 CRYBG1 NCAPD2 MED7 RECQL AOX1 NKIRAS1 POC1A AKR1C1 SFRP1 CDKN2A CAMK1D DAZAP2 PPP2R2A BAG5 PLAT IFFO1 DDX4 ASB15 AL603926.1 SLC38A2 PPME1 SLC4A11
SAP18 STAP1 RPS4Y1 BSN RHBDD2 SDCBP PUS3 NOP58 FRA10AC1 PRPF18 CDCA4 LUC7L2 LIMA1 IARS2 PRPSAP1 SHMT2 CELF2 MID1 WDR1 SDHD CAPN7 ZBTB39 BIN3 MLF2 KDSR
UBAP1 SLC23A2 CASP3 RCAN2 CLP1 POU4F2 CACNA2D2 TMEM209 COA8 TAP1 ENPP4 PCDHB10 GAS1 AKT1 F2RL1 THRSP TRIM68 SEC11C HMGN3 KLRC4 AP3B1 PTCD2 POR RERG SIGLEC1
NPAT NCKAP1L SCRG1 SLF1 KIF5B FAM90A1 NSA2 NAA20 RAB3GAP2 EIF4E2 GLCE RPUSD3 RHBDD1 ELL2 DDX23 FOCAD CDC7 SLC25A6 TPR LRRC42 GABRG2 NCKIPSD ZC3H12A APC ARHGDIB
MANF RPF2 UBE2R2 DNMT3L POLR1E OMG APMAP COL7A1 PSMF1 AKAP4 MGAM TPM2 HYLS1 DNAJC14 DNAJC1 IL6ST SRP72 SPDL1 RIOX2 OPN3 PAK1 CMSS1 MCAM CLTA SLC25A31
DLAT TNFSF11 EIF1B MAPK10 PLEKHB1 TLR3 TRAPPC13 MYEF2 LYRM2 RAB6A HIKESHI MRPS26 SIK2 ERI1 ATP6V0E1 ATP1A1 GIMAP4 EP400 CILK1 MMP17 TNFAIP3 PNOC CFAP298 FZD4 SYCP2
KLF15 TSFM PLRG1 PRSS23 MTRR ASCC3 ROR1 NRIP2 MTRF1 PEX3 CCNH COX14 KBTBD7 OPRPN WBP11 SMARCC1 THNSL1 MFF USP12 QRICH1 ST14 SCARA5 NOA1 ERP27 PRPS2
ST8SIA3 GOLGA3 TSPAN12 AL928654.7 SLCO1A2 CST8 HIVEP2 DHX30 SIKE1 TMPRSS3 HR PPM1M ATP5MJ SLC1A6 JAGN1 APOBEC1
